# postaxial polydactyly

Organism: Mus musculus
Source: Mouse Genome Informatics, Mammalian Phenotype annotations of single-gene genotypes

duplication of all or part of any of the rays except the first ray on one or more of the autopods

Genes whose perturbation gives this phenotype (9):
- Kif7 (kinesin family member 7): Kif7<b2b2254Clo>/Kif7<b2b2254Clo>
- Tbx2 (T-box 2): Tbx2<tm2.2Vmc>/Tbx2<tm2.2Vmc> PMID:20095052
- Ptk7 (PTK7 protein tyrosine kinase 7): Ptk7<chz>/Ptk7<chz> PMID:20704721
- Inpp5e (inositol polyphosphate-5-phosphatase E): Inpp5e<tm1.2Ssch>/Inpp5e<tm1.2Ssch> PMID:19668215
- Hoxd13 (homeobox D13): Hoxd13<Dyc>/Hoxd13<Dyc> PMID:19546318
- Tfap2b (transcription factor AP-2 beta): Tfap2b<tm1Rbu>/Tfap2b<tm1Rbu> PMID:21829553; Tfap2b<tm1Rbu>/Tfap2b<+> PMID:21829553
- Fgfr1 (fibroblast growth factor receptor 1): Fgfr1<tm9.1Sor>/Fgfr1<tm9.1Sor> PMID:26341559
- Crabp2 (cellular retinoic acid binding protein II): Crabp2<tm1Ut>/Crabp2<tm1Ut> PMID:7720575
- Tmem216 (transmembrane protein 216): Tmem216<em1Cya>/Tmem216<em1Cya> PMID:38261656

Identifier: MP:0009744
Parent terms: is a polydactyly
